Phenotype: symmetric mitochondrial aggregation
Species: Schizosaccharomyces pombe
Database: PomBase single-locus phenotype annotations
Description: An abnormal intracellular mitochondrion distribution phenotype observed in the vegetative growth phase of the life cycle in which mitochondria cluster together more than normal with a cluster distal to each side of the nucleus.
Identifier: FYPO:0005838
Synonyms: symmetric mitochondrial aggregation during vegetative growth
Parent terms: is a mitochondrial aggregation

Genes whose perturbation gives this phenotype (4):
- atb2 (tubulin alpha 2): ban5-4 (unknown, Not assayed or wild type, microscopy) PMID:8876193
- oca3 (TPR repeat-containing protein Oca3): oca3delta (deletion, microscopy) PMID:40124504
- mmd1 (deoxyhypusine hydroxylase): mmd1delta (deletion, microscopy) PMID:14767070; mmd1-1 (amino_acid_mutation, Not assayed or wild type, microscopy) PMID:14767070
- nda3 (beta-1 tubulin): nda3-KM311 (amino_acid_mutation, Not assayed or wild type, microscopy) PMID:8876193
